Organism: Xenopus laevis
Source: Gene Ontology annotations
Aspect: biological process
Evidence codes: IEA electronic annotation; IMP mutant phenotype; ISS sequence or structural similarity

Genes annotated directly (6):
- adam10.S (ADAM metallopeptidase domain 10 S homeolog): acts upstream of or within, ISS
- cbll1.S (Cbl proto-oncogene-like 1, E3 ubiquitin protein ligase S homeolog): acts upstream of or within, ISS
- dusp22.L (dual specificity phosphatase 22 L homeolog): acts upstream of or within, IEA
- dusp22.S (dual specificity phosphatase 22 S homeolog): acts upstream of or within, IEA
- dusp22a.L (dual specificity protein phosphatase 22-A L homeolog): acts upstream of or within, IEA
- nat8.6.S (N-acetyltransferase 8 gene 6 S homeolog): acts upstream of or within, IMP PMID:11397015

Further genes annotated to more specific terms (15):
ap1ar.L, ap1ar.S, cblb.L, cblb.S, fzd4.S, grem1.L, itgb1bp1.S, pag1.L, pag1.S, pten.L, tmx1.L, tmx1.S, vsig4.L, znf703.L, znf703.S

GO term: negative regulation of cell adhesion
Any process that stops, prevents, or reduces the frequency, rate or extent of cell adhesion.
Identifier: GO:0007162
Synonyms: down regulation of cell adhesion; down-regulation of cell adhesion; downregulation of cell adhesion
Parent terms: is a regulation of cell adhesion; is a negative regulation of cellular process
Regulates: negatively regulates cell adhesion
Child terms with annotated genes: negative regulation of cell-substrate adhesion (5); negative regulation of cell-cell adhesion (10)
